Organism: Rattus norvegicus
Source: Gene Ontology annotations
Aspect: biological process
Evidence codes: IDA direct assay; IEP expression pattern

Genes annotated directly (6):
- Atp7a (ATPase copper transporting alpha): involved in, IEP PMID:16629162
- Casp12 (caspase 12): involved in, IEP PMID:19594550
- Cyp1a1 (cytochrome P450, family 1, subfamily a, polypeptide 1): involved in, IEP PMID:15211619
- G6pd (glucose-6-phosphate dehydrogenase): involved in, IEP PMID:24599681
- Gsr (glutathione-disulfide reductase): involved in, IEP PMID:24388910
- Ireb2: involved in, IDA PMID:21753061

Further genes annotated to more specific terms (4):
- B2m (beta-2 microglobulin)
- Mmp9 (matrix metallopeptidase 9)
- Ccnb1 (cyclin B1)
- Mmp1 (matrix metallopeptidase 1)

GO term: response to iron(III) ion
Any process that results in a change in state or activity of a cell or an organism (in terms of movement, secretion, enzyme production, gene expression, etc.) as a result of an iron(III) ion stimulus.
Identifier: GO:0010041
Synonyms: response to iron(III)
Parent terms: is a response to iron ion
Child terms with annotated genes: cellular response to iron(III) ion (5)
